# complex phenotype early emb WBPhenotype:0001011

Organism: Caenorhabditis elegans
Source: WormEnrichr library RNAi Phenotypes WormBase 2018
Set type: genes associated with a phenotype

Genes (34):
- let-70 (Ubiquitin-conjugating enzyme E2 2)
- inx-14 (Innexin-14)
- zig-11 (Ig-like domain-containing protein)
- cct-7 (T-complex protein 1 subunit eta)
- rps-27A (Ubiquitin-like protein 1)
- iff-1 (Eukaryotic translation initiation factor 5A;Eukaryotic translation initiation factor 5A-1;Translation elongation factor IF5A C-terminal domain-containing protein)
- ned-8 (Ubiquitin-like protein NEDD8)
- fbxa-59 (F-box domain-containing protein)
- rab-5 (small monomeric GTPase)
- C39B5.2 (F-box domain-containing protein)
- car-1 (Protein LSM14 homolog car-1)
- fbxa-60 (F-box domain-containing protein)
- pph-4.1 (Serine/threonine-protein phosphatase 4 catalytic subunit 1)
- H06I04.3 (Putative rRNA methyltransferase;rRNA methyltransferase)
- fbxa-51 (F-box domain-containing protein)
- tomm-40 (Mitochondrial import receptor subunit TOM40 homolog)
- elc-1 (Elongin-C)
- plk-1 (Serine/threonine-protein kinase plk-1)
- ntl-3 (NOT2/NOT3/NOT5 C-terminal domain-containing protein;Not3 domain-containing protein)
- F16B4.5 (Heterogeneous nuclear ribonucleoprotein A1)
- ppfr-4 (Serine/threonine-protein phosphatase 4 regulatory subunit ppfr-4)
- paa-1 (putative serine/threonine-protein phosphatase PP2A regulatory subunit)
- saps-1 (Serine/threonine-protein phosphatase 6 regulatory subunit)
- fbxa-50 (DUF38 domain-containing protein)
- fbxa-56 (DUF38 domain-containing protein)
- znf-593 (Zinc finger protein 593 homolog)
- spn-4 (RRM domain-containing protein)
- fbxa-55 (DUF38 domain-containing protein;F-box domain-containing protein)
- nhx-4 (Sodium/hydrogen exchanger)
- zyg-11 (Early embryogenesis protein zyg-11)
- dcn-1 (Defective in cullin neddylation protein 1)
- F25H2.4 (MPN domain-containing protein)
- ooc-3 (Chloride channel CLIC-like protein 1)
- fbxa-54 (F-box domain-containing protein)
